Organism: Mus musculus
Source: CellMarker 2.0
Tissue: Undefined
Condition: Pancreatic Cancer

Marker genes (4):
- Prom1 (prominin 1): reported as CD133; review (PMID 23540661)
- Flot2 (flotillin 2): review (PMID 23540661)
- Cd44 (CD44 antigen): review (PMID 23540661)
- Cd24a (CD24a antigen): review (PMID 23540661)

Cell type: Cancer stem cell, Undefined, Pancreatic Cancer
Papers: Strategies for isolating and enriching cancer stem cells: well begun is half done. Stem cells and development 2013 (PMID 23540661)
